Disease: Breast adenocarcinoma
Species: Homo sapiens
Database: DisGeNET, all sources
UMLS: C0858252
Class: Neoplastic Process

Score 0.3 or more (41):
TP53, KRAS, PIK3CA, ERBB2, ESR1, BRCA1, BRAF, GATA3, HRAS, AKT1, AKT2, BRCA2, BTK, CASP8, CDKN1B, EP300, ERBB4, FGF3, FGF4, FGFR1, FOXA1, NOTCH1, NOTCH2, PDPK1, PIK3CB,
PTEN, RB1, MAP2K4, SMARCD1, TBX3, ARID1A, BAP1, INPP4B, HERC2, MAP3K13, NCOR1, CHEK2, PBRM1, ARID1B, PALB2, BRIP1

Score 0.1 to 0.3 (2):
CYP1B1, MXI1

Score below 0.1, mostly text-mined (176):
EGFR TNF ACTB BCL2 EGF HIF1A EPCAM POU1F1 SLC20A1 TGFB1 CCT4 MIR21 AKR1B1 BAX CYP1A1 EPHA3 FDXR KDR MMP17 PAEP PCNA ABCB1 PTGS2 SLC2A1 STAT3
TGFBR2 BECN1 HPSE SMUG1 ADCYAP1 ALB ALDH3A1 ANXA5 XIAP KLK3 AR BTC FMNL1 CA8 CANX CASP9 CAV1 CD36 CD40 CD68 CDKN1A CRK MAPK14 CSRP1 CTSB
CYP19A1 DDT TIMM8A DHFR NQO1 EGR1 EPHA2 ELK1 EPHB6 ERBB3 FLT1 G6PD MSTN GH1 GJA1 GCLC CXCR3 GPX1 H2AX HK2 HSPB1 HSP90AA1 IBSP IDH1 IGF1
IL1A IL1B IL2 CXCL10 ITGB3 KRT19 LGALS1 MCL1 MDK MDM2 MFGE8 MME MMP9 MMP14 MT-CO2 MUC1 NUCLEOLIN NFE2L2 NONO NRAS ROR1 OPRM1 SERPINE1 PKD1 PLAG1
PLP2 PPARG MAPK1 PRL PROS1 PTPN6 PXN RAG1 SELENOP TBL1X TRBV20OR9-2 TFF1 TJP1 TOP1 TRPM2 UGCG VDR AIMP2 HMGA2 MLRL NR0B2 PDLIM4 TNFSF10 CCN5 TNFSF18
MTA1 PDLIM7 KLF4 GRAP2 ABCG2 NPEPPS MELK IRF9 NDRG1 PGRMC2 FST SEMA6B KAT5 AGR2 AHSA1 TXNIP WASF3 PGRMC1 LILRB1 TBC1D9 ACSBG1 KCNH4 CADM1 GABARAPL1 RNF19A
POLDIP2 ANKRD1 RPS6KA6 PSAT1 MZB1 PAF1 FNBP1L TRPV6 IPO9 SLC12A9 RAPH1 LYNX1 KDM8 NUDT18 MINDY3 MAP1LC3B TBL1Y SLC2A13 KCNH8 DDX53 MIR143 MDD2 MIR597 DNLZ LINC01672
MTCO2P12
